Organism: Homo sapiens
Source: Human Phenotype Ontology gene annotations

Genes with this phenotype in their diseases (9):
- CATSPERT (catsper channel auxiliary subunit tau): spermatogenic failure 68 (OMIM:619805, 1/1)
- CCDC62 (coiled-coil domain containing 62): spermatogenic failure 67 (OMIM:619803, 1/1)
- CCIN (calicin): spermatogenic failure 91 (OMIM:620838, 4/4)
- CT55 (cancer/testis antigen 55): spermatogenic failure, X-linked, 7 (OMIM:301106, 2/2)
- DPY19L2 (dpy-19 like 2): spermatogenic failure 9 (OMIM:613958, 7/7)
- GGN (gametogenetin): spermatogenic failure 69 (OMIM:619826, 3/3)
- SPACA1 (sperm acrosome associated 1): spermatogenic failure 85 (OMIM:620490, 1/1)
- SPATA16 (spermatogenesis associated 16): spermatogenic failure 6 (OMIM:102530, 3/3)
- ZPBP (zona pellucida binding protein): spermatogenic failure 66 (OMIM:619799, 1/1)

Phenotype: Globozoospermia
Any structural anomaly of the acrosome resulting in a round sperm head.
Identifier: HP:0012205
Parent terms: is a Abnormal sperm head morphology
